Organism: Mus musculus
Source: Alliance of Genome Resources curated wild-type expression
Aspect: anatomical structure

Genes expressed here (12):
- Epha4 (Eph receptor A4): (TS23, RNA in situ) PMID:18662335; (TS21, RNA in situ) PMID:18662335
- Nes (nestin): (TS22, RNA in situ) PMID:38411929; (TS20, RNA in situ) PMID:38411929
- Sox8 (SRY (sex determining region Y)-box 8): (TS22, knock-in reporter) PMID:11564878
- Piezo1 (piezo-type mechanosensitive ion channel component 1): (TS22, RNA in situ) PMID:38411929; (TS20, RNA in situ) PMID:38411929
- Olig2 (oligodendrocyte transcription factor 2): (TS22, RNA in situ) PMID:15085178
- Dlx1 (distal-less homeobox 1): (TS20, immunohistochemistry) PMID:10516593
- Sp9 (trans-acting transcription factor 9): (TS21, RNA in situ) PMID:17509151
- Pdgfra (platelet derived growth factor receptor, alpha polypeptide): (TS22, RNA in situ) PMID:15085178
- Tuba8 (tubulin, alpha 8): (TS21, RNA in situ) PMID:19896110
- Dlx2 (distal-less homeobox 2): (TS20, immunohistochemistry) PMID:10516593; (TS24, immunohistochemistry) PMID:7965042
- Ccnd2 (cyclin D2): (TS21, immunohistochemistry) PMID:16627858; (TS22, immunohistochemistry) PMID:16627858
- Tox3 (TOX high mobility group box family member 3): (TS20, RNA in situ) PMID:24642863

Further genes annotated to more specific terms (69):
Dcx, Gucy1a1, Sox1, Bcl11b, Srcin1, Hes6, Foxp4, Dlx6os1, Gucy1b1, Arx, Dlx5, Tle4, Pou3f2, Rxrg, Mbip, Six3, Foxp2, Etv1, Lhx6, Adamts5, Isl1, Gsx2, Nos2, Tle1, Nr2f1,
Zfhx3, Bcl11a, Ascl1, Rarb, Aldh1a3, Lhx8, Lmo1, Tshz2, Mir124a-1hg, Cited2, Zfp521, Foxp1, St18, Pou3f3, Zfp503, Tubb3, Mki67, Ebf1, Sox4, Sowaha, Prox1, Ccnd1, Nos1, Egr3, Ikzf1,
Pou3f1, Cdkn1c, Sp8, Gsx1, Id4, Insm1, Pbx3, Meis2, Nr2f2, Flrt2, Cdkn1b, Lmo4, Rapgef5, Aif1, Rprm, Mef2c, Pitrm1, Lmo3, Sox6

Structure: ganglionic eminence subventricular zone
Identifier: EMAPA:38297
Parent terms: part of ganglionic eminence
Child terms with annotated genes: caudal ganglionic eminence subventricular zone (12); lateral ganglionic eminence subventricular zone (56); medial ganglionic eminence subventricular zone (38)
